ZNF263 (part 3 of 4)
Homo sapiens, Harmonizome dataset ENCODE Transcription Factor Targets

zinc finger protein 263.  (NCBI Entrez Gene Database, 10127)

Link: http://www.ncbi.nlm.nih.gov/gene/10127
Set type: transcription factor
Association: target gene-transcription factor associations by binding of transcription factor near transcription start site of gene
Measurement: transcription factor DNA-binding by ChIP-seq

Genes, continued:
SERF2, H3C4, MED26, CDC42EP4, MEF2D, TTPA, KNL1, PATJ, UBAC2, MLF2, ALDH1A2, SP110, IL6, SFMBT2, EFR3A, LHFPL5, ZC3H6, CCDC78, PTCH2, LSM3, COQ3, ARL2-SNX15, HBM, MSC, PKN3,
PTPN1, TRAPPC10, LUZP1, TSPAN14, FGF2, SHISA2, GNA11, RGL2, BLOC1S1-RDH5, RNF5P1, ADAM15, EFR3B, ILRUN, MIR150, NDUFA9, CALCR, OLIG1, DNAJC30, LRP6, EEF1AKMT3, MMUT, RNFT2, BROX, FTL, POLR2F,
ST8SIA6, TMEM126B, WWC2-AS2, PTPN7, PRPS2, H2AX, ITGA2, UNC5B, SSR4P1, ABHD11, OXCT1, ZFPL1, SENP2, CTDNEP1, FHAD1, GIT1, ELAC2, ZNF74, SSTR3, ISCU, KCNK3, ZNF736, SLC38A10, GRIN3A, RHBDD3,
NDP, FBN1, TMBIM4, KCNMA1, LEFTY2, SERTAD4-AS1, SBF2, PITX1, OLFML2A, TSG101, EMSY, VPS72, BAG5, PI16, C20orf204, SNRPD3, CYP51A1, KIAA0753, FEV, RBM14-RBM4, ACAA2, PTMS, CCNG1, CXCL3, LOC100499484,
ASTN2, PLSCR1, LLGL2, TSEN15, ZNF527, EPHB4, TAB3, GJA3, FBXO28, SLC46A2, GARIN5B, GPHA2, PTP4A1, CNNM3, NRBP2, DOCK4, HAUS5, LIMS1, TMEM80, IL17RD, STX11, ADSS2, NRBP1, PAX2, FAF2,
TAFA3, WT1, MIR27A, LSM11, DDX5, CD151, PDSS1, WNT7A, TMEM256, OAS3, TMEM215, DOCK8-AS1, SRGAP2B, ASCL1, UGT1A5, DRC10, RRP1, BRIX1, DDX6, MXD3, SLC27A4, MICOS10, RAB15, FUS, TRMT11,
VWCE, SNORA84, TRIB3, CIAO2B, ITGA4, GNAO1, MRPS15, N4BP1, SNORD37, SIX4, SH3PXD2A, MINAR1, B9D1, TRUB2, SCAMP3, COMMD3-BMI1, DNAJC1, RRN3P1, MIR760, CEP55, EIF2B5, ZNF622, SNHG28, EIF3E, NUDT9,
SF3B5, MACROD1, PTGER4, APOBEC3D, CCDC77, ANKRD37, AFDN, TMEM115, APOE, GOSR1, MIR4757, SDHAF3, SEMA7A, ALG11, BTBD10, RGP1, REV3L, RRAGC, ARVCF, ABITRAM, TP53RK, USP8, RIOK1, PCK2, MTNAP1,
LRP1B, CNBP, SYVN1, GHR, LRRC8C-DT, KLF10, NRP1, TEF, SMIM15, BMPR2, CHIC2, ZFYVE21, ACSF2, ERV3-1, ZCCHC17, MIMS2, MCOLN3, KDSR, RCBTB2, G0S2, ENDOV, NOCT, ERICH6, ID3, PDZD8,
PPP3CA-DT, SPTSSA, FXYD5, CRCP, NPFFR2, SET, PRKRIP1, ZNF277, JAZF1-AS1, SYT13, GDPD1, MLX, ALDOA, H3P6, ORAI3, FLJ33534, LEFTY1, ERG, RTN1, PROZ, CDCA5, KDM5A, ERRFI1, SLC4A9, PPP1R21,
MOCOS, PI4K2B, LTA4H, IRX5, NUP62CL, SHTN1, PIP5K1C, PIK3R1, SOX9, NAALADL1, PLPPR4, ARMC9, MYDGF, MORC4, HDHD2, COPS7A, NENF, TAF12, STXBP1, HAPLN2, TNK2, ASNSD1, PPIL2, ZNF585B, MRGBP,
MIR3917, CNTLN, CLDN19, MED11, MTREX, HPGD, ADRM1, GPRASP3, CUTC, PRDM5, ANKRD36B, BHLHA15, HM13, HSD17B14, MACIR, AMDHD2, RBM15, SYNRG, GRK6, DISP2, XPO4, PHTF1, MTF2, ING1, SPINK2,
WWP2, C22orf46P, SERPINB8, SENP7, KCNS3, ZNF8, ADI1, ERVK13-1, OSBPL2, THAP2, POLR1F, P2RX5-TAX1BP3, H4C12, ARHGAP12, HECW2, SV2C, MICALL1, SLC35E3, ARF6, CTIF, MMD, EIF4ENIF1, DVL3, LRRN1, C16orf86,
TRIB1, CCDC12, PPA2, ANGPTL4, NAGK, SNHG5, NDUFAF3, SOWAHD, BCAT1, GAB2, MIR129-2, WHAMMP3, WDR97, MED25, FAF1, KIF20A, GTSE1-DT, SH3RF1, MGC12916, CHEK1, RNF31, MTX3, UBP1, PCNA, AOC3,
MAP3K12, ZNF292, PRRG1, C8orf58, SMIM3, CENPH, GGNBP2, TPRKB, CDK4, HSP90AA1, SNORD36A, LTO1, TRPT1, KRT8, FCGRT, RINT1, ITGB3BP, KPNA1, BATF3, ATG3, MEF2A, GPR37, WDFY3, C1QL1, FGFR2,
GPHN, STRA13, ALMS1, TMEM209, STIM1, PKN1, NDEL1, BTG1, RP1L1, MIAT, LMTK1, TMUB1, MPRIP, CALM1, NF1, GNAS-AS1, GPR78, NGRN, STX17, COL4A3, MRPS27, NAA15, MYO3A, ABT1, REEP3,
RNF115, FHL3, CD55, MAGIX, LOC113230, DDX56, RARB, LOC100130093, MFGE8, DUSP18, ZNF691, RTN4RL1, SLC38A1, SNHG12, METTL2B, SLC6A12, PFKL, ACBD3, FOXD1, NCOR2, SMOC1, SLC23A1, PRCP, SAAL1, LFNG,
DCAF16, DIRAS1, MAGI3, KLRG2, SCAF4, N4BP2, IMPACT, TSEN54, OR13J1, ARL8A, COPS8, ATF6B, POLR2D, DTYMK, B3GNT4, MARCKS, CEP63, C15orf62, HDHD5-AS1, ADORA2B, CCDC180, JAG2, ZFP36L2, PAIP1, RPS25,
MIR4785, ECEL1P2, MIR92B, SLC35G1, KRTDAP, ZNF468, MIPEP, CDC42BPB, MGAT4B, DMRT3, SDHD, C19orf73, OFD1, MIR4262, ERC2, HOXB7, DNAAF6, DAAM1, CPNE2, ESYT1, GLRB, CRKL, RGS5, SLC26A2, NKIRAS1,
RPRD2, THOC6, CACNB4, GARRE1, STPG3, HMSD, ZNF260, CUL1, HSPH1, MIR4761, NAPRT, FANCA, PPME1, ARMH3, AKT2, MDN1, MIR3907, LRRC34, DNAJC3, AHCYL2, TOR1A, PCOTH, ODAD2, MTR, HILPDA,
TIMP2, EZR, DLX3, SCLT1, MESP2, FTSJ1, LIMK2, RAB23, TRAPPC4, AGL, EMC1, ZNF273, TLL2, TCF24, ZNF616, ZNF786, INO80E, SNORD42A, SART1, RAB11FIP5, SETD1A, PBLD, ASPHD2, DMXL2, BARHL1,
COX15, DENND11, COL6A3, SERINC5, HMG20B, GNPAT, GEN1, ALG6, PCDHAC1, TMEM170A, RNF216P1, ZFAS1, SNORD1A, ALCAM, SEPHS1, HADHA, TREX2, ZBTB8A, FAM149B1, NSA2, CA10, TSC22D2, DGKE, ANKRD50, GUCD1,
BRD10, SHLD2, SYAP1, HSPB2, LIN7C, SNX22, DNAJC6, GSTK1, SNX17, ACVR1, ARHGEF40, ZNF574, DYNC1H1, GMDS, TIMM8A, ANXA2P3, CEP20, PTX3, ADAMTSL5, NRARP, BCL2L1, APMAP, KMT2E, GGCT, CENPS-CORT,
SNAI3, CYSRT1, TOB1, STAT1, KLF16, IPMK, WDR5, RRM2, SPRYD4, CIPC, NKRF, CERS6, ZNF420, BCO1, RMND1, BCL10, SCTR, RNF32, ACTR3B, TAF5L, YEATS2, NUP188, STIMATE-MUSTN1, PCSK2, TRPC1,
GNL3L, RAD9A, SFXN4, AP1S2, MSANTD2, ZIC2, AKT1S1, RAPGEFL1, TFPT, CTU2, FAM111B, ZMIZ1, POGLUT2, CCSER1, EPPK1, SEC24C, MDC1, ZNF184, FOXH1, CBX6, SHF, BLCAP, AGBL4, KLHL11, GNAI2,
PRR16, PCYT2, TWIST1, DENND10P1, TPCN1, TNKS, CC2D1B, RDM1, FSAF1, ASGR1, SFXN5, TMEM135, ZNF230, PTPN2, H2AP, MSN, BAZ2A, MAP3K21, ATP2B3, LOC100130238, MAP6D1, MIR4492, S100A16, E2F6, PRUNE1,
EGLN3, IRF2BPL, SAR1B, GPHRA, SYNGR1, HAPLN3, RBM25, CD160, EIF3A, EPS15L1, ZNF480, LSM5, HMGCR, NDUFS4, URB2, MIR4429, SNX13, CYP4X1, ABCA1, RMND5B, CTDSPL, SUPT6H, TMEM106C, YWHAZ, RANBP2,
SDR39U1, MIR675, PIAS2, RPL21P28, MGAT2, ZNF227, PNPO, USP20, RWDD1, C1QTNF1, RFX7, LINC00473, EMX2, FMNL2, IL32, BMPER, TIGD2, PLEKHA8P1, SURF6, GLCCI1, DAD1, PSMD12, ZMYM2, IK, C19orf47,
ARNT2, RNF166, ABCD1, UBOX5, GLI4, DLST, VPS33A, EFNB3, DPH5, MIR1229, SLC12A4, IDE, NEK2, ECEL1, GSK3B, SKA1, NAA25, FGR, UNC13B, EFL1, SCAMP1, FAM20C, TMEM223, ITGB1BP2, MCCC1,
C11ORF48, ZMYND11, CABP7, DYRK1B, PAQR7, C14orf132, ARHGAP20, MRPL57, RNF217-AS1, IER5, KLHL42, LENG8, DCLRE1C, PHF2, IL4I1, WDR91, FRAT2, ALAS1, TCF7L1, LRRC8D, RANGAP1, ASAH2B, PCBP2, CREG2, SLC29A4,
NDOR1, DRAP1, TOE1, ARID1B, KCNC3, PCDH10, SUCLG1, PCSK1N, CILP2, ANXA7, LOC100507634, TTLL5, ZNF778, UVRAG, PPP2R2C, TYK2, TLE3, MIR3202-1, MARK1, MYOM2, GFOD1, ZNF684, HSD11B2, ING5, PKIA,
UNC5CL, PLD5, SSH3, NFIA, ESPN, CNNM4, YTHDF2, DDAH2, SMARCE1, HARS2, MCEE, FLJ36777, SMC3, MYLK-AS1, TBC1D5, NT5E, DLG4, GDF10, PMF1-BGLAP, FAM111A, GLYR1, VASH2, RADX, SIRT5, VDAC3,
PRR11, MAMDC4, PPP1R26, PIP5K1B, LOC646762, CPLANE2, MIR3913-1, NSUN3, ENTPD5, FAM24A, HAND2-AS1, GIP, SMAD7, MMP16, ISL2, GLS, ATXN7, MTHFR, PPP1R16A, RBM34, RP9, GXYLT2, ARID5A, GPATCH1, GMPPA,
DNMT1, LOC100288846, HHAT, HES4, SNX27, BRD9, MEX3A, MSH3, SNORA69, HSPA6, SH2D7, MTFMT, SPRY1, MOB2, PIGY, TEX261, STRIP2, UBE2J1, HMGN4, TOP1, ITGA8, PWWP2A, MRPS28, SPAG8, SLC25A6,
ISLR, PCDH9, ACOX3, POLR3A, G3BP1, FOXB1, FAM169A, FAM168B, TGFB3, ADGRG6, MBTD1, CRLF3, EPRS1, SDHAP3, FKBP5, ZBTB40, PLAT, RBM27, TBXT, MIR3651, GOT2, ANO8, COA1, RARRES2, CRYBG2,
CMC2, MGC45800, CDK19, RALY, PCBD1, ZNF674, DCAF13, NOVA1, PLCD4, MRPL34, ENTPD2, CARS2, LETM2, DNMT3A, LRRC38, PABIR3, CAPN12, PTGR3, GPC5, ECH1, TRIM71, GALK2, RETREG3, SNORD75, PHF23,
SNORD74, AP4B1, HYCC1, PTCD1, NMB, GALNT10, ADM, BEAN1, GRID1, TRIAP1, SFT2D3, CLIC4, DACT1, EFNA5, CNPY4, RNF144A, EDN2, SIPA1L3, TMEM64, WDR55, RPL27, TRPM4, RPL22, TYW3, KLHL7,
MIR3656, CTDSP1, OR4N5, ARC, WHAMM, GPR63, ARK2N, CST3, RTP1, ABHD4, PAQR6, KCNG4, P2RY2, RAB27B, CCNJL, SLC37A2, RILPL2, STAT6, ZSWIM6, NAT10, SNAP29, ST6GALNAC4, MLYCD, PSMB5, LOC100131655,
PHLDA1, DHRS7B, VAV2, TRPC6, TOP6BL, IGFBP6, MAP3K20, SLC16A10, SYNE4, CLDN12, SULF1, AP3B2, MACROH2A1, SGSM2, DMAP1, TRIM37, SNORD60, SERAC1, RHBDD2, MIR3178, ZNF302, MTMR3, LOC100133461, GADD45A, KIAA1958,
ZNF567, HSPA8, MIR4648, VPS26C, CAMK2N2, PRKAG2, TBC1D4, TRAPPC1, EOLA1, FAM3A, FAM66B, DDX1, CROCCP2, HAAO, MUL1, CRTC3, RET, SP7, FOXN4, MTUS1, SLC6A17, TMEM181, FBXO8, TMEM237, PP12613,
SCARA3, CDH24, FLRT3, GPR160, KCTD11, TRIM67, SPAG4, WBP1, TARS2, COL14A1, QDPR, EMC2, CTU1, LRSAM1, RASIP1, LOC93622, HOXB13, C19orf53, DIAPH2, WDHD1, NPAS4, RPP38, GPR158, HELZ, SGCZ,
MZT2A, SH3BP4, SNORD101, ADH5, AGBL3, LOC730668, CHCHD4, ANTXR1, RANBP9, PLD3, AIDA, AKAP1, ELK1, CCT3, ATP1A3, NXN, RBBP8, SLC25A32, NGFR, RPS6KA5, ANKS1A, TEX10, PSME1, C14orf119, NUDT8,
STYXL2, ARID2, BTBD3, BCL7A, KSR2, LAMP5, GABARAP, B3GALT5-AS1, RPS6KC1, SNAPIN, PPP1R3F, LOC643923, SAMD1, SLC27A2, YARS1, TMX2, WDR90, CXorf38, TBX1, CYB561A3, PAFAH1B2, MIR4513, TMEM130, C5orf15, PANK1,
BRAF, LOC100126784, PTGER1, KARS1, AJM1, NAA50, ARID3A, SYT6, OTUD1, INO80B, JAG1, CNIH1, A4GALT, P2RY1, TOMM22, UBALD1, BLM, SNORD46, MIR425, MNX1, HACD2, NEDD8-MDP1, XKR4, MIR9-3, H2BC9,
PHKA1, AP3S1, PSMD2, PDK4, DCUN1D1, L2HGDH, EFNB2, MED7, MET, BOLA3-DT, PLCD3, DISP3, ZBTB35, CCNT1, MIPOL1, RXFP4, ENHO, AHNAK, DNAJA1, GLRA4, ANKFY1, TRMT5, PSME4, SNORD1B, PAN3,
MANSC1, GNG5, RAMP2, GUSBP10, ZNF45, TROAP, CDK5RAP1, RAB3D, TP53, VAMP4, ARL10, SLC4A3, IL10RA, PARD3B, MIR4426, BDP1, KCTD5, NUP85, ACD, ARMC3, PHOSPHO2-KLHL23, CUL5, RAD18, DHRS4, TMEM26,
SMPD2, MARCHF9, TXNIP, PCNX4, MIR2110, PDZD7, DYRK2, PAX5, CFLAR, SLC39A13, C7orf25, FRMD5, ECI1, CYP1B1, FYB2, GNPNAT1, TNPO1, PDE8A, GNPDA2, GRIN2D, HACE1, RDH14, MED29, SNHG11, ZNF595,
SRRM1, RCCD1, ORC5, FBXL14, SNORA57, STK33, GIPC1, UBA3, SMIM5, FGFR1, PRR15L, NELFA, EEPD1, ARHGEF1, GTPBP2, NAGLU, PNRC2, XPR1, SLC25A3, TMSB10, PPIEL, RCC1, PRR14, TSPOAP1, VTRNA1-2,
TXNDC9, PURB, BTAF1, RPL10A, RBM41, RNF32-DT, PCYT1A, SRSF2, HSPA4, TRAF3IP2, BAHD1, SLC26A6, RRS1, AGO1, FOXJ1, LIMCH1, UBAP1, COMTD1, IMPA2, NAXD, ZFC3H1, ABHD3, FXYD4, PNN, CBLL1,
MIR4755, RTN3, B4GALNT4, CCDC85C, AIMP2, YJU2B, RAVER2, SIAH2, ZBTB1, PDE12, PCNX2, ZNF337, SCD5, LCA5, ENPP7, B4GALT1, MECP2, HIPK1, EPB41, GABRP, SLC25A38, HIGD1A, TBC1D2B, PHLPP1, ZNF41,
CARMIL3, UBE2Z, KCNA5, FBXL3, SLC25A46, CDKL3, MTX2, SLC30A1, CIAO3, SLC16A6, RUBCN, FXN, EIF4E2, TP53BP2, HDDC3, PLCB4, THUMPD1, SORCS2, TP53INP1, ASCC1, CACNA1E, DPYSL3, C11orf24, RNF224, MTO1,
CARS1, ARSB, ZSWIM3, CTSO, TBC1D3P5, TIMM10B, VPS26B, FITM2, ERLIN2, GCFC2, ADAM10, FTCDNL1, SDE2, PSMC2, MUC12, ZNF700, PIGZ, PPP1R14B, DCHS2, ARFRP1, MLLT10, DHRS12, SMPDL3B, FAM185A, PRXL2A,
CENPQ, EGFEM1P, KAT2B, ATP6V1G2, NALF2, CEP120, DRD2, MTURN, WDFY1, IFFO1, HUS1, FBN2, SNHG9, GRIPAP1, MRPL20, NDUFA1, PMVK, NFU1, ATRNL1, RND3, IMP3, SNORD83B, CD68, CAHM, POLR3B,
CLHC1, RFX3, SRSF4, PFDN1, TSNARE1, TMSB4X, CCNYL1, DDX3X, RSBN1, PDK2, SERTAD2, BZW1, GPR6, MAGI2, DTWD2, LGR5, NRP2, SLC9A7P1, TTC4, PELI2, NDUFB3, SERPINE2, CDC14A, SDF2L1, ORC2,
SLC30A9, DEDD, ANXA9, LEF1, IL6R, USP24, MIR337, CENPL, MTCH1, RAC2, MPHOSPH6, EIF3M, PRDX6, SLC67A1-AS, TTC1, NLE1, HYKK, HOXB5, LIPT1, RFC2, TXNDC16, PGK1, TAOK3, TK1, PLEKHA3,
TRIM35, RANBP17, P2RY11, SLC52A3, SECISBP2L, ZSCAN16, CORO1A, FFAR4, INVS, RHPN1, ZCCHC14, NFATC1, SRP9, CA9, LTN1, SLC12A9, SMARCB1, LEPROT, INSYN2B, DCP1B, CNN2, HNRNPH2, FRMD4B, GFRA4, NOP2,
ATG101, DHRS4-AS1, TFB2M, PITHD1, SLC35A1, FTX, ZNF501, NOC2L, ATM, CCDC47, SNAPC4, UTP3, RASSF2, STOM, SF3B4, RRP12, DDIAS, PPP6R2, ERC1, SLC30A10, QSOX2, NCKIPSD, ENTPD6, CAMK1D, STK32B,
PDCD4, TMED9, ZNF385D, RB1CC1, POLA2, ARL6IP4, SSBP2, MRGPRG-AS1, TBKBP1, ACSS1, PAN2, C1orf198, FGF13, H3C1, LINC00339, DUS2, EMP3, LRGUK, KMT2A, ATP5F1D, PDE2A, ADGRF4, LINC02913, TPTE2P1, ARHGAP42,
TET2, DUSP1, CFAP57, AGO4, CLTA, CREB3L3, TBC1D10B, SIRT2, CCDC8, CCDC93, DHH, CUX2, STN1, PRKAB2, CDCA7L, SEZ6L, NXT2, CYP2U1, CASK, TOGARAM2, PRORSD1P, EXOSC6, MAGEA5P, PUS1, ERF,
DCAF1, DTD1, SGF29, BOD1L2, FJX1, TMEM94, PYCR3, STAG1, ALDH9A1, PRMT5, CHN2, CYP4F22, DPP7, NR2F2, CREG1, APRT, PHYHD1, FAM167A, SORCS3, VRK2, ARHGAP45, RNF216, HSPA13, GABPB1, KDM5B,
NDUFC2-KCTD14, FBXO34, PGPEP1, DMC1, VPS36, THAP7-AS1, MIR3661, WDR31, TEC, SRSF10, NBPF15, EFCC1, KCNK12, MIR4323, DDX39B, KLHL28, TRPM6, SLC30A5, MIR4488, ALDH3B1, ZDBF2, LIAT1, P2RX1, PIK3R6, TMEM200B,
EXOG, VTI1A, UBTD2, ARCN1, PEAK1, LAMA5, FBXO45, RORC, RBMS2, STEAP2, CD164, D2HGDH, ANKRD29, UBR7, SLC38A9, CCDC28B, TRAPPC13, DNMBP-AS1, OMA1, TET1, DPH6, CCDC146, AFAP1-AS1, FBXO41, GEMIN7,
MBLAC2, ARRDC1, GPRC5A, DPY30, NTRK1, PLOD1, MTNR1A, C2CD3, LONRF3, MT1A, GCSH, LSM1, ARMH4, SFRP4, C1orf52, NHS, GAPDH, GSPT2, GTF2A1, NCAPG2, PPAN-P2RY11, WNT9B, LOC100287010, LDLRAD4, ANXA2R,
GAS2L3, KRT15, SMIM43, SLC44A3, H1-2, FAM174A, PTGS2, ZNF767P, LBR, LOC100287015, SLC26A4, VDAC2, INTS1, RCAN3AS, MIR26A2, ZMPSTE24, LOC100287944, GPIHBP1, FAHD2A, CRYM, POPDC1-AS1, FAM216A, TMEM239, FAM161B, PSD3,
ZFYVE16, TMEM132C, BATF2, SLC36A1, ME1, LCOR, LRRC23, CREBBP, HYAL2, MBTPS2, TTC23, PRKAG3, TMEM59, HOMEZ, MIR4647, CCNO, ANP32B, CLVS1, CORO1B, SNRPD1, RNF19A, PDXK, FLJ44511, CACNG6, CCDC69,
GPC6, NUF2, SEZ6L2, SPEN, CADPS2, MAOA, SCYL2, HPD, CSNK1A1, SPCS1, DNAI4, PPP6R3, SUN1, TFCP2L1, PBX3, TTC28, FBXL15, TCAP, KTI12, AVPR1B, SOCS1, GAREM1, ECE1, PYROXD2, PCNP,
TCF7, BNIP1, CPA5, NASP, MED12, CASP6, PEBP1, NFXL1, SPRING1, HOXB9, TXNDC15, EML5, HDAC3, TSLIG3A, DCTN5, HMGB1, CAPZA1, BCL2L2-PABPN1, TMLHE, TMEM234, NUDT11, INO80C, CDPF1, MTRF1L, IP6K2,
SAMD4A, CSF3, MIR4749, TGFB2, PAIP2, TMEM132E, CCDC34, KIF5C, EXT2, SLC25A5-AS1, IRF2, LOC100128398, PYCR2, TBP, NPHP1, PRRX1, LOC100506746, RHBDL3, MFSD11, MCPH1, APTX, WNT8A, MIR3649, COQ8A, PTCHD4,
CACNA1B, LIMD1, FST, RRBP1, KCNAB2, TYW1B, RIMS2, MED14, SIX3, FOXO1, ATXN7L1, NEURL1B, CXorf58, RFK, SLC24A3, MIR564, ZNF521, NSMF, C1orf56, PSMG3, RERE, UNC119, C1orf74, MELTF, MRPS33,
AP1S1, LOC285626, OGFOD2, ABCA7, DNAJC9-AS1, SLC39A3, ACVR1B, BPTF, ECD, AP3D1, LIX1L, GOLPH3, CCNE2, MICU1, PDPN, CIMIP6, FLJ13224, STRA6, ZNF703, TCEAL4, TMEM17, ZHX2, NBEA, MRPS12, WNT6,
NSFL1C, PNLDC1, ABHD1, MIR3689D1, ADD2, FBLN5, TEDC1, ST3GAL2, TNFRSF9, PRPF38B, THAP5, ANXA5, SLC25A16, IFNGR1, PRIMA1, MIR4296, ADAT2, DHX35, MBD4, HDAC8, NECAB1, CCNB2, MLXIPL, RABGEF1, GRP,
GLA, LOC283335, DOCK1, TMEM105, CDKN2D, CLTRN, DDX28, CDON, GBA2, TNFAIP8, TLX1NB, TRIM47, MIR3960, TAF6, NRF1, DNAJC17, ZEB1-AS1, ZNF32-AS3, RAB20, SOCS6, IL16, ADRA2C, ACTR3C, RFXANK, MRPL3,
RPS6KB2, HEBP1, NACC2, SETBP1, EIF2B2, DDX20, FBL, NEDD8, GOLT1B, ARHGEF26, TCF7L2, MIA3, HOXD9, HYPK, PARD3, ANKRD34B, BCR, CFAP418, INTS5, SMIM24, PAPPA, YBX2, FKBP1A, USP1, ERBB3,
THAP3, NPHP3-ACAD11, ARHGEF28, ZSCAN30, EREG, MTHFD2, SMC2, HCG18, HERC4, APBB2, IQGAP2, DENR, KLF15, LARP1B, CTDSP2, DSE, CHD8, SRSF5, ARHGAP21, PRR30, STX6, PTK6, BICDL3P, EIF3F, CRAT,
POLR2J4, ZNF518A, SCARB1, ARF5, MICOS10-NBL1, ZNF341, CEACAM8, RILPL1, CLCC1, CAMKMT, OLMALINC, PSMC5, CBLN3, ATG16L2, ZNF2, RBM10, RECQL4, KCNN4, IMPDH2, CLIP4, IDI1, SOX5, NEK7, ACTRT3, PPP1R3D,
APBB3, SOX3, ZNF391, TACR1, SCRT2, SDC3, DDN, NANOS1, NARF, ARHGEF39, SNX19, C1orf35, KLHL18, MBP, BEND3, KDM4A, OAT, NEIL1, TTC8, LOC153684, FGGY, DICER1-AS1, SLC4A1AP, CAMTA1, HRH2,
RPAP1, CHEK2, MORN3, COX10, WASF3, P4HA2, ATXN10, METAP1, PYGL, DEDD2, SNORD82, TMEM214, UBE2D3, TRIM29, TCF21, PEX19, NUMBL, PTPRN, APOC1, GRIN2A, GRPEL2, RAB31, SMC6, DEPP1, NOP10,
TRAPPC5, CXCL6, PPP2R3B, KEAP1, SEMA6A, KCNQ5, PTPA, FPGS, NOC4L, SNORD28, HIGD2B, FIGNL2, CDH23, SNX6, MIR23A, MIR4505, EFCAB6, ILK, KHNYN, MCUR1, ANKLE1, PPP1R35, RICTOR, ADSS1, DCAF10,
SNORA71C, MIR1539, TMEM14C, UBE2L3, ENTPD7, PCCA, GLG1, DUSP7, PLPP5, ZNF770, NIF3L1, GTF3C5, PTEN, METTL25B, CAMK2D, SEMA3E, NEUROD2, INTS13, SAMD5, DPF1, TOB2, H2BC21, ZNRF1, SLC6A4, RAB1B,
NDRG1, DHDDS, HPF1, CYB561D1, ADRA1A, CERK, ZFP91, TMEM242, MMS19, MIR33B, STRN, OSGEP, C1QL3, HTRA3, TRMT9B, HNRNPH3, HS6ST3, LRIF1, EPHA3, CNTROB, TMTC4, MPPED2, B3GAT1, VPS13A, TNIP2,
C10orf67, SLC25A48, RPF2, S1PR2, ELMOD1, GAA, MAP2K5, RBM28, ZNF562, MIER1, COL4A1, RNF170, VPS37A, ZNF397, NEK4, PTPRG, LRRC57, TRIR, LYSMD3, H2BC7, BAALC, DCP1A, AFAP1L1, RPL17-C18orf32, ZBTB49,
CLINT1, AFG2B, BLVRB, MIR615, GPC1, LRP3, TSSK2, LRAT, ATP13A2, CABP1, WDR37, MIR1227, TMEM268, LOC100505666, PRLR, HBQ1, MAP1B, ASIC1, AMBRA1, FRMPD1, SCRIB, RASA3, SETD7, DDX55, TMIE,
ATP5PF, DCPS, NARS2, NPDC1, RAB5B, HECW1, GPR85, CST4, COTL1, FIP1L1, AJUBA, ELMO2, HAPSTR1, SPAST, HELT, UBE2D2, ATP5MC1, URGCP, STK4, ARF3, FLJ23867, XYLB, POU2AF3, LRRC4, SLC2A7,
PTPRK, PIP4P2, GPN3, ZNF467, ZNF354C, LOXL3, LOC100268168, CASP9, NOP56, SCN9A, NLRP6, ARK2C, UBXN4, LOC440600, TNFRSF10D, PHF10, HBA1, TAX1BP3, SNAPC2, PLEKHA7, ITGB5, CHPT1, BCL11B, PLEKHO1, NEO1,
SPR, GTF2H3, FERMT2, FLRT1, ZMYND15, PLS3, SCFD1, TEAD1, DTX4, FKBP4, PVALB, OSBPL11, GCC1, KDM3B, MFSD2A, PCID2, NOTCH3, LIN28B, RNF7, PTPN4, MYO1B, LPP-AS2, ORC1, DACH1, MRFAP1L1,
FAM227B, CCND3, ASB13, MAML1, RNF138, DCAF17, TMEM138, ACTR6, CALHM1, RPUSD1, SLC16A13, TXNDC17, SRGAP3, EIF5B, SYDE2, ZNF614, ADPRHL1, DLX5, EXOSC4, ALG13, MIR4253, WAS, PACSIN1, USP13, HROB,
NUCB2, BEX1, SNORA9, PDGFRL, TMEM102, ZFAND5, FLJ42351, NEAT1, CEP78, CBX1, THRA, HNRNPA0, QKI, PALS1, PPFIBP1, EMB, BTBD1, RHBDF1, BRF2, TPD52L2, PSD, CIP2A, ALOX5, MCIDAS, PLXDC2,
PSD2, CDK6, GLRX2, MRTO4, ATPSCKMT, PTGFRN, EHD3, VWA5B1, ZBED1, C5orf24, NME1-NME2, NPY1R, ABCC8, PMPCB, GPBP1L1, ULK3, RD3, SUMF2, CHPF2, ATG5, SIVA1, GPR162, SCML4, JMJD1C, SLC35G3,
CEP126, WASHC4, SACK1E, UBE4B, ASIC4, MYCN, PI4KA, PPIC, ALKBH8, LIME1, RNF121, UQCRC2, RARS2, EMC4, TGOLN2, AZIN1, AVL9, STARD3, GALK1, PBX4, CCNF, TMEM248, TRIM9, DCTN4, HOXC13,
EPDR1, CA4, KIF21B, GOSR2, PHF1, DOLK, ZNF497, NECTIN3-AS1, LINC00115, TNFAIP1, PYGM, ATN1, YWHAB, GART, DHX9, SEC11C, STK39, BOLA1, PIAS3, TMEM35B, SHISA5, FRG1, ASH2L, CYP4V2, DGKQ,
MTHFSD, CARMN, COX6A1, HAND2, RAP1GDS1, VPS13B, ADCK2, PRSS22, PLEKHG4, SLC25A33, PTPRE, SLC29A1, POLE4, RNF187, ZZEF1, ZNF430, RETREG2, FBXW8, BFAR, SGSM1, PET117, HRC, FAM117A, TMEM179, MTA2,
GTF3A, JADE2, UNC5C, MEN1, FANK1, ARF1, LRRC3C, MED8, UCK2, BCL2L12, ADAMTS8, KATNA1, MPG, ISG20, ICOSLG, PDE1C, AGPS, SHISAL2B, MRFAP1, CPQ, ZFHX3, MKX, ANKRD13C-DT, RENBP, LRP2,
KCNK1, PRKDC, ELOF1, CPT1C, TUFT1, STK35, HSDL2, MRGPRG, CEP290, RBAK-RBAKDN, CEACAM21, DKK2, PANK2, TXNL4A, TBCE, STK10, CFAP77, TIPARP, AGO2, LAPTM4A, SEMA5B, ZSCAN20, RFPL2, SH3BP2, ARMC5,
TSEN2, SNHG1, WFIKKN1, LRATD2, MIR330, PDX1, EIF4EBP1, LINC00466, NTN3, DEPTOR, ZDHHC17, PANK3, PACC1, CORO6, SNORA21, SPATS2, ABCB8, FAM76B, CEP68, RNF125, FSTL1, VPS25, FAM110A, KCNE1, HCG25,
MRPL49, ADAMTS1, RUVBL2, GTF2H2C, LRP8, MANF, CDS2, PMS2P4, FANCI, EPCIP-AS1, GADL1, SLC25A1, SCARB2, ANKRD16, BEX3, LRTM1, CLIP3, ZBED11, MTHFS, MIR1249, USB1, TBC1D31, PAFAH1B1, LOC100288069, HSPA2,
PIK3R3, SETD4, RPL36AL, MACROH2A2, MAPT, DESI2, IER3, ERVMER34-1, CLPSL2, NUDT16L1, KRT80, NXPH1, TGFB1, CACNA1C, RC3H2, EGR2, SOWAHA, GPR153, AK2, AKR7A2, BORCS7, MDS2, NPTN, COX16, FIBP,
GAL3ST3, RHOQ, MIR3154, MGAT5B, DAG1, MYH7B, BECN1, N4BP2L1, PRKCZ, ARL1, USP6NL, VGLL2, OSTM1, NPB, MIR575, LINC00324, FRAT1, ICAM4, PEX13, TMEM184A, SEPTIN2, HBS1L, HOXA11-AS, RAB1A, PLCB3,
MTM1, LEMD3, PDLIM1, LOC100289361, RBM6, DEAF1, FCSK, DOC2GP, PEX39, IFT70B, IRGM, PUS7, PARK7, FBXO4, MIR1469, PCLO, HAUS7, RASA2, CFAP68, PPIB, DNAI1, LGI3, EPB41L4B, KLHL21, DBP,
RAB5A, HEXIM1, C6orf141, NRDC, PPP1R12C, LOC285484, PCF11, LCN2, SNTB1, PERP, TSHZ1, CACHD1, KLHL25, SLC39A1, TNNT2, PIP4K2B, UGDH, MAGEH1, COL4A6, MPDU1, SCARF2, MAPKAPK5-AS1, FGF23, GIN1, MCMBP,
ABCD2, INSM2, MIR25, MAPK8IP3, ABCF3, RPS24, MIR3197, KNTC1, TIMM10, TCHP, LMO3, CHAT, LINC01549, BEND6, CDC26, SNORD4B, SLC25A14, HTRA1, MAPK7, PLA2G4A, TM9SF4, MROH7-TTC4, NKAP, MIR3618, SIPA1L2,
NBEAL1, MIR1180, GOLGA8A, ZRSR2, PCOLCE, TBCA, PRIM1, PHAF1, ACHE, CAPN11, DTX3, UBTD1, THOC2, ARFIP1, AP3M1, PSMD8, MIR3613, UPF3B, DNAH11, ID2, TTC27, AGPAT2, MED20, CSNK1G3, PRDM11,
RASSF7, TLR5, TOM1L1, ZBTB3, SMCR5, ZYX, ZNF319, BTBD6, IFT122, MSMO1, MAP3K4, TMEM198, CAB39, ZNF442, JRKL, MIR3678, RPL35, HPCA, SLTM, SCARNA21, CNOT3, ALK, KIFBP, LRRC26, H2BC4,
ZNF704, PRR15, SV2B, ICA1L, NAAA, CPNE9, STRN3, NFYB, OPRM1, MIR4292, EIF2B1, ADPRS, DNAAF5, TCEANC2, MTMR6, ICE2, MRPL38, MPZL3, TXLNA, COP1, LINC00163, RELL2, DLK1, MRPL1, ZSCAN12,
RBBP5, EEIG2, GNB1, TMEM117, NEK8, SKP1, ZNF552, TFRC, FAM177B, PAXIP1, NFKBIE, ACSM3, EMD, AGA, WDR26, TPI1P2, CCDC88A, RNF126, VPS18, ATP5MC2, MYO18A, CNOT8, GLTP, RSPO3, METTL1,
IRF9, RELA, EVX1, PC, PLXNB3, PAPLN, PLCXD1, GOLIM4, ADGRG3, TMEM79, MOSMO, SCAF8, ZNF680, ABHD17C, ANKRD36, CAPN15, TBC1D13, ZDHHC6, RASL11A, AQP1, C3orf38, TRIP11, IGFBP2, SMARCA2, JAKMIP2,
SLC25A12, ECPAS, FOXI3, NIPSNAP3A, PRKACB, MYL5, ZBTB42, FEZ2, KLHL17, RPLP2, WDR45, CANT1, KHDC4, CFAP61, SLC9B1, DNAJC16, RDX, TRMT2A, PTCD2, DBNL, LBX1, LY6E-DT, GNB1L, LAG3, HNRNPLL,
KLF7, MIR139, LOC100288842, TMEM278, PDCL, PARP2, ZFP69B, PTOV1, CSRP2, MLLT6, ATP5F1C, BTG2, TMEM44, SH3GL3, KDM7A, PTH2, POLR1H, USF1, PLCXD2, CLU, SPRED1, USPL1, DUSP28, DCBLD2, FUNDC1,
ANKRD23, SLC39A5, CKS2, MAPK8, ZNF780A, MAFG-AS1, C16orf96, CUL3, NAP1L5, OSBPL3, EAF1, SGPL1, DOCK9, ERCC1, LOX, ARHGEF12, BRAT1, ATP13A1, UBA52, LOC100129924, PDXDC1, STC2, CPZ, USP32, GBX1
